Organism: Rattus norvegicus
Source: Gene Ontology annotations
Aspect: molecular function
Evidence codes: IBA biological aspect of ancestor; IEA electronic annotation

Genes annotated directly (1):
- Slc50a1 (solute carrier family 50 member 1): enables, IEA; IBA

Further genes annotated to more specific terms (22):
- Slc5a10 (solute carrier family 5 member 10)
- Slc5a1 (solute carrier family 5 member 1)
- Slc5a9 (solute carrier family 5 member 9)
- Slc5a4b (solute carrier family 5 (neutral amino acid transporters, system A), member 4b)
- Slc5a4 (solute carrier family 5 member 4)
- Slc2a7 (solute carrier family 2 member 7)
- Slc5a3 (solute carrier family 5 member 3)
- Slc5a11 (solute carrier family 5 member 11)
- Slc2a5 (solute carrier family 2 member 5)
- Slc23a2 (solute carrier family 23 member 2)
- Slc2a2 (solute carrier family 2 member 2)
- Slc45a2 (solute carrier family 45, member 2)
- Slc2a1 (solute carrier family 2 member 1)
- Slc45a1 (solute carrier family 45, member 1)
- Slc2a9 (solute carrier family 2 member 9)
- Slc23a1 (solute carrier family 23 member 1)
- Slc2a4 (solute carrier family 2 member 4)
- Slc2a8 (solute carrier family 2 member 8)
- Slc2a10 (solute carrier family 2 member 10)
- Naglt1 (Na+ dependent glucose transporter 1)
- Slc2a3 (solute carrier family 2 member 3)
- Slc5a2 (solute carrier family 5 member 2)

GO term: sugar transmembrane transporter activity
Enables the transfer of a sugar from one side of a membrane to the other. A sugar is any member of a class of sweet, water-soluble, crystallizable carbohydrates, which are the monosaccharides and smaller oligosaccharides.
Identifier: GO:0051119
Parent terms: is a carbohydrate transmembrane transporter activity
Child terms with annotated genes: monosaccharide transmembrane transporter activity (22)
